microRNA set: Toll-like receptor 2-Toll-like receptor 6 protein complex (GO:0035355)
Species: Rattus norvegicus
Database: miEAA, GO Annotations indirect mature

microRNAs (2):
- rno-miR-144-3p
- rno-miR-344b-1-3p
